Set: Abnormality Of The Gingiva
Species: Homo sapiens
Database: Harmonizome dataset DisGeNET Gene-Disease Associations
Description: Any abnormality of the gingiva (also known as gums). (Human Phenotype Ontology, HP_0000168)
Link: https://www.disgenet.org/browser/0/1/0/C4021816
Set type: disease
Association: gene-disease associations curated from genetic association studies
Measurement: genetic association by data aggregation from genome-wide association and other genetic association studies

Genes (13):
COL1A1 COL5A1 COL5A2 ECM1 KLLN MBTPS2 NEK1 NGF NTRK1 PERP SETBP1 TCTN3 TRPV3
